Organism: Caenorhabditis elegans
Source: WormEnrichr library GO Biological Process GeneRIF
Set type: genes linked to the term through PubMed papers that mention both

Genes (10):
acr-12 cho-1 dnj-17 sphk-1 sup-1 tom-1 unc-13 unc-18 unc-50 unc-73

Gene list: regulation of acetylcholine secretion, neurotransmission (GO:0014056)
